ghrelin system pathway
Mus musculus, Rat Genome Database Pathway Ontology annotations

Ghrelin is an appetite-stimulating hormone secreted primarily from the stomach in response to fasting that can downregulate energy expenditure and lead to weight increase.

Identifier: PW:0000539
Parent terms: is a peptide and protein hormone signaling pathway; part of energy homeostasis pathway
Evidence codes: TAS traceable author statement

Genes annotated directly (2):
- Ghrl (ghrelin): TAS PMID:15788704
- Ghsr (growth hormone secretagogue receptor): TAS PMID:15788704
